# IGG FUCOSYLATION PHENOTYPES (MULTIVARIATE ANALYSIS)

Organism: Homo sapiens
Source: Enrichr library GWAS Catalog 2025
Set type: genes mapped to variants associated with a trait
Resource: https://www.ebi.ac.uk/gwas

Genes (9):
- B4GALT1 (beta-1,4-galactosyltransferase 1)
- DERL3 (derlin 3)
- FUT8 (fucosyltransferase 8)
- IGH (immunoglobulin heavy locus)
- MGAT3 (beta-1,4-mannosyl-glycoprotein 4-beta-N-acetylglucosaminyltransferase)
- SMARCB1 (SWI/SNF related BAF chromatin remodeling complex subunit B1)
- ST6GAL1 (ST6 beta-galactoside alpha-2,6-sialyltransferase 1)
- SYNGR1 (synaptogyrin 1)
- TAB1 (TGF-beta activated kinase 1 (MAP3K7) binding protein 1)
